# PMC7503842 F1

Organism: Homo sapiens
Source: Enrichr library PFOCR Pathways 2023
Set type: genes read from a pathway figure of a published paper
Resource: https://pfocr.wikipathways.org/

Genes (9):
- APC (APC regulator of Wnt signaling pathway)
- CA2 (carbonic anhydrase 2)
- GSK3B (glycogen synthase kinase 3 beta)
- JUN (Jun proto-oncogene, AP-1 transcription factor subunit)
- LRP5 (LDL receptor related protein 5)
- LRP6 (LDL receptor related protein 6)
- NLK (nemo like kinase)
- NR1I4 (nuclear receptor subfamily 1 group I member 4)
- RAC1 (Rac family small GTPase 1)

Study: PMC7503842
